# negative regulation of myotube differentiation

Organism: Homo sapiens
Source: Harmonizome dataset GO Biological Process Annotations 2023
Set type: biological process
Association: gene-biological process associations from curated gene annotations
Measurement: association by literature curation

Any process that decreases the frequency, rate or extent of myotube differentiation. Myotube differentiation is the process in which a relatively unspecialized cell acquires specialized features of a myotube cell. Myotubes are multinucleated cells that are formed when proliferating myoblasts exit the cell cycle, differentiate and fuse. (Gene Ontology, GO_0010832)

Genes (12):
BDNF BHLHA15 BHLHE41 CCN3 CEACAM5 HDAC1 HDAC3 HDAC4 HDAC5 NKX2-5 TMEM119 XBP1

Link: http://amigo.geneontology.org/amigo/term/GO_0010832
